Gene set: PMC7606751 F1
Species: Homo sapiens
Database: Enrichr library PFOCR Pathways 2023
Study: PMC7606751
Set type: genes read from a pathway figure of a published paper
Resource: https://pfocr.wikipathways.org/

Genes (9):
BCAT1 BCKDHA BCKDK LAT MAK MEIS1 PPM1K SRC TET2
